Organism: Caenorhabditis elegans
Source: Gene Ontology annotations
Aspect: biological process
Evidence codes: IBA biological aspect of ancestor; IDA direct assay; IEA electronic annotation

Genes annotated directly (3):
- jip-1 (JNK-interacting protein 1;PID domain-containing protein): involved in, IEA
- unc-16 (JNK-interacting protein): involved in, IDA PMID:10393177
- Y54F10BM.13 (Dual specificity protein phosphatase 19): involved in, IBA

Further genes annotated to more specific terms (2):
- rpm-1 (E3 ubiquitin-protein ligase rpm-1)
- vhp-1 (Tyrosine-protein phosphatase vhp-1;protein-tyrosine-phosphatase)

GO term: regulation of JNK cascade
Any process that modulates the frequency, rate or extent of signal transduction mediated by the JNK cascade.
Identifier: GO:0046328
Parent terms: is a regulation of MAPK cascade
Regulates: regulates JNK cascade
Child terms with annotated genes: negative regulation of JNK cascade (2)
